Gene set: Phenylethylamine
Species: Homo sapiens
Database: Harmonizome dataset HMDB Metabolites of Enzymes
Link: http://www.hmdb.ca/metabolites/HMDB12275
Set type: metabolite
Association: protein-metabolite associations by manual literature curation
Measurement: association by literature curation

Genes (9):
AANAT, AOC2, AOC3, DDC, MAOA, MAOB, PRSS1, PRSS2, TAAR1
